erbb4
Homo sapiens, Harmonizome dataset GeneRIF Biological Term Annotations

erb-b2 receptor tyrosine kinase 4. This gene is a member of the Tyr protein kinase family and the epidermal growth factor receptor subfamily. It encodes a single-pass type I membrane protein with multiple cysteine rich domains, a transmembrane domain, a tyrosine kinase domain, a phosphotidylinositol-3 kinase binding site and a PDZ domain binding motif. The protein binds to and is activated by neuregulins and other factors and induces a variety of cellular responses including mitogenesis and differentiation. Multiple proteolytic events allow for the release of a cytoplasmic fragment and an extracellular fragment. Mutations in this gene have been associated with cancer. Alternatively spliced variants which encode different protein isoforms have been described; however, not all variants have been fully characterized. [provided by RefSeq, Jul 2008] (NCBI Entrez Gene Database, 2066)

Set type: biological term
Association: gene-biological term associations from literature-supported statements describing functions of genes
Measurement: association by literature curation

Genes (33):
ADAM10, ADAM17, AKT1, BTC, EGFR, ERBB2, ERBB3, ERBB4, ESR1, GRB2, HIF1A, HRAS, ITGA6, ITGB1, ITGB4, LRIG1, LRIG3, MDM2, MET, MIR140, MIR302B, NRG1, NRG2, PIAS3, PIK3CG,
PIK3R3, RPS6KB2, STAT5A, STAT5B, TRIM28, WWOX, WWP1, YAP1
